Organism: Schizosaccharomyces pombe
Source: PomBase single-locus phenotype annotations

Genes whose perturbation gives this phenotype (2):
- SPOM_SPCC417.09C (transcription factor): sdr1delta (deletion, Western blot assay) PMID:39105351
- atg1 (autophagy serine/threonine protein kinase Atg1): atg1delta (deletion, Western blot assay) PMID:33064910

Phenotype: abolished macroautophagy during sulfur starvation
A cellular process phenotype in which macroautophagy does not occur when the cell is subject to sulfur starvation.
Identifier: FYPO:0007500
Synonyms: abolished macroautophagy during cellular response to sulfur starvation; abolished macroautophagy during sulfur depletion; abolished macroautophagy during sulfur deprivation; abolished macroautophagy during sulphur starvation; macroautophagy abolished during sulfur starvation
Parent terms: is a abolished macroautophagy; is a abnormal metabolic process
